secretory granule localization
Rattus norvegicus, Gene Ontology annotations

Any process in which a secretory granule is transported to, and/or maintained in, a specific location within the cell.

Identifier: GO:0032252
Synonyms: secretory granule localisation
Parent terms: is a vesicle localization
Child terms with annotated genes: dense core granule localization (22)
Aspect: biological process
Evidence codes: IDA direct assay; IEA electronic annotation; IMP mutant phenotype; ISO sequence orthology

Genes annotated directly (5):
- Pik3cg (phosphatidylinositol-4,5-bisphosphate 3-kinase, catalytic subunit gamma): involved in, IMP PMID:19549714
- Tcf7l2 (transcription factor 7 like 2): acts upstream of or within, ISO
- Myo5a (myosin VA): acts upstream of or within, ISO | involved in, IDA PMID:12615975; IMP PMID:16190983; IEA
- Rasgrp1 (RAS guanyl releasing protein 1): acts upstream of or within, ISO
- Uso1 (USO1 vesicle transport factor): acts upstream of or within, ISO

Further genes annotated to more specific terms (22):
Cadps, Cadps2, Kif1a, Kif1b, Kif1c, Kif5a, Kif5b, Ppfia2, Rims1, Snap25, Stxbp1, Stxbp2, Stxbp3, Sybu, Syt10, Syt4, Syt6, Tanc2, Unc13a, Unc13b, Unc13c, Unc13d
